Organism: Homo sapiens
Source: Harmonizome dataset GO Cellular Component Annotations 2015
Set type: cellular component

Genes (10):
- AKAP4 (A-kinase anchoring protein 4)
- PGK2 (phosphoglycerate kinase 2)
- AKAP3 (A-kinase anchoring protein 3)
- FLACC1 (flagellum associated containing coiled-coil domains 1)
- AKAP14 (A-kinase anchoring protein 14)
- LDHA (lactate dehydrogenase A)
- CABYR (calcium binding tyrosine phosphorylation regulated)
- GAPDHS (glyceraldehyde-3-phosphate dehydrogenase, spermatogenic)
- FSCB (fibrous sheath CABYR binding protein)
- GSTM3 (glutathione S-transferase mu 3)

Gene set: sperm fibrous sheath
A cytoskeletal structure surrounding the axoneme and outer dense fibers of the sperm flagellum. Consists of two longitudinal columns connected by closely arrayed semicircular ribs that assemble from distal to proximal throughout spermiogenesis. The fibrous sheath probably influences the degree of flexibility, plane of flagellar motion, and the shape of the flagellar beat. (Gene Ontology, GO_0035686)
Link: http://amigo.geneontology.org/amigo/term/GO:0035686
